fatty acid oxidation (GO:0019395)
Mus musculus, miEAA, GO Annotations indirect mature

microRNAs (31):
mmu-let-7b-5p mmu-miR-101b-3p mmu-miR-106b-5p mmu-miR-124-3p mmu-miR-129-1-3p mmu-miR-129-2-3p mmu-miR-141-3p mmu-miR-144-3p mmu-miR-146a-5p mmu-miR-17-5p mmu-miR-1896 mmu-miR-190a-5p mmu-miR-200b-3p mmu-miR-200c-3p mmu-miR-20a-5p mmu-miR-26a-5p mmu-miR-27a-3p mmu-miR-27b-3p mmu-miR-291b-3p mmu-miR-3064-5p mmu-miR-3071-5p mmu-miR-3085-3p mmu-miR-324-3p mmu-miR-340-5p mmu-miR-34b-5p
mmu-miR-350-3p mmu-miR-362-5p mmu-miR-375-3p mmu-miR-451a mmu-miR-669f-3p mmu-miR-875-5p
